Transcription factor: DMRTC2 (DMRT like family C2)
Species: Homo sapiens
Database: ChEA3 tissue library, muscle
Content: genes co-expressed with the factor in samples of this tissue

Co-expressed genes (300):
TRIM22, GBP3, ZNFX1, CD68, GBP1, NT5E, SAMD9L, TLR3, ZPLD1, IFI35, MX2, SAMD9, OAS2, IFI44L, PARP12, TRIM21, HERC6, PARP14, RIGI, DHX58, TDRD7, OAS1, CLCA3P, IFIH1, TRIM5,
SP100, TMEM171, APOBEC3G, MX1, PARP9, ISG15, TRIM34, IFIT3, PLAAT2, RP11-383F6.1, ARL14EPL, IFIT2, DDX60, SP110, IFIT1, TAP2, EPSTI1, RTP4, RAB27B, HERC5, DDX60L, IL7R, CXCL11, MLKL, IFI16,
PHF11, RP3-399J4.4, OAS3, CCL5, DTX3L, TAP1, SHFL, IFI44, SLC15A3, PLSCR1, IFI6, IFIT5, AIM2, UBE2L6, OASL, PSMB9, THEMIS2, LEKR1, MCFD2, ANO7L1, FAM169BP, USP18, UBA7, GBP5, LGALS3BP,
XAF1, SLC6A15, IFI30, AC097711.1, TNFRSF6B, BTN3A3, SCARB2, AGBL2, IFNB1, IFI27, B2M, PI4K2B, SP140L, IRF9, SLFN12, IL4I1, HIF1A, CTSL, BIRC3, ARHGAP22, PRDM8, ZC3HAV1, DCBLD2, CASP8, BMAL2,
TIPE3, RP11-72M10.4, TMX1, EIF2AK2, IRF7, HLA-A, PLAUR, DKK1, CFAP299, STAMBPL1, APOL2, HPSE, BRCA2, ISG20, SOAT1, SCN2A, CAPG, DPP4, MT1E, PNPT1, LY6E, TMSB10, RP11-529A4.4, TFPI, RP11-686D22.3,
ASIC5, NAV3, VEGFC, IFITM1, UNC93B1, HERC4, INSYN2B, ZBP1, APOL6, TRIM14, NATP, RPSAP52, RP11-758I14.3, SYT1, NBPF21P, AC008522.1, PSORS1C1, BEND6, HNRNPLP1, RGS17, EMP3, NADSYN1, TMEM123, MYEOV, KCNN4,
CD5L, AC009950.1, RNF213, RP11-717K11.2, CLMP, TMEM165, GBP4, IFNWP19, GLYATL1, PARP4, FBXO39, MR1, STAT1, RSAD2, AOX3P, ZDHHC4P1, USP24P1, KRTAP1-5, BDKRB1, RP11-417J1.3, TRIM38, AC009237.2, OVCH1, ZNF229, OR5B21,
SIGLEC15, SLC35A5, DNAJC10, BLZF1, APOL1, SLC15A5, FCHSD1, CALHM5, FAS, STAT2, AKR1C1, CHEK2, CAPRIN2, CASP4, TGFBR2, KRT8P47, ASAH2, AC112198.1, RAB3B, CDC27, TMED3, C10orf90, UGGT2, KCNK10, HSD3B7,
TBC1D3H, AC009237.8, PEDS1, OR10AC1, MAP4K4, MLPH, PSMB8, ITGA2, DNAJC22, ETV7, RP11-293G6__B.8, CBX1P3, CA9, ERGIC1, SLC35G2, SLC41A2, PTX3, FAM120C, DNAH5, ACTG1P13, MTND5P3, UBA6, UAP1, OR2M7, AC090094.1,
TM2D2, ALCAM, CFAP157, HPS3, ELOVL1, ADAR, SNX14, UHRF2, MYF5, RNASEL, MTND4P1, MOCOS, CCIN, ANTXR2, TNFSF13B, C10orf53, LPXN, PRSS23, PORCN, SRGN, CCL20, ARHGEF28, SLC25A43, SOD2, AC013444.1,
HLA-E, FBXL2, CFAP20DC, ATP5PBP1, BTBD19, SLC31A2, RNF182, C22orf42, DCBLD1, TMEM50A, ITPR3, C4orf17, SLC9B2, WASHC4, SLC39A8, PRRG4, C12orf56, RP11-448K10.1, GALNT5, WARS1, LRRC17, SLC25A3P1, CTD-2533G20.1, TRIM4, ACSL4,
IQGAP1, RP11-466G12.3, ANKLE2, HFE, RP11-134F2.8, CFHR5, ZNF470, CYCSP42, GPR176, SAR1A, STK17A, SERPINB8, KRT18P46, SLC9D1, SLC4A10, CXCL10, AXDND1, OR4F17, TEKTL1, SECTM1, TMEM232, RP11-424M22.1, CTSC, LRRC8D, CIBAR2
